LGI1 (Homo sapiens): relations recorded in MSigDB transcription factor motif sets

LGI1 has its expression controlled by EGR2; FOXA1; FOXC1; FOXF2; FOXI1; FOXJ1; FOXJ2; FOXQ1; GATA1; GCM1; HAND1; IRF1; IRF8; MECOM; MEF2A; MYOG; NR3C1; PGR; PITX2; POU2F1; POU3F2; REPIN1; SMAD4; SRY; STAT4.
LGI1 has its expression controlled by TBP; TEF; ZIC1.